Set: MP_INCREASED_RESPONSE_TO_STRESS_INDUCED_HYPERTHERMIA
Species: Mus musculus
Database: MSigDB 2026.2.Mm, Mammalian Phenotype Ontology
Description: greater increase or faster than expected increase in core body termperature in response to stress or anticipatory anxiety
Exact source: MP:0010166

Members (6):
- B4galt5 (UDP-Gal:betaGlcNAc beta 1,4-galactosyltransferase, polypeptide 5)
- Dlg4 (discs large MAGUK scaffold protein 4)
- Emc7 (ER membrane protein complex subunit 7)
- Gtf2ird1 (general transcription factor II I repeat domain-containing 1)
- Hsd17b14 (hydroxysteroid (17-beta) dehydrogenase 14)
- Ulk2 (unc-51 like kinase 2)
